Organism: Homo sapiens
Source: Harmonizome dataset DepMap CRISPR Gene Dependency
Set type: cell line
Association: gene-cell line associations by sensitivity of cell line to gene knockdown
Measurement: relative cell proliferation

Genes (703):
P2RY4, RNF186, MARCHF1, ZNF438, SLC25A14, OR2D2, ALPP, CCDC8, ABRACL, SRARP, TNFRSF9, PCDHB4, FANK1, MDFI, ADH7, ITIH6, TGM3, AKAP1, NAB1, TAS2R41, ANXA5, MISP, CHIT1, ENPP1, COL18A1,
FMC1, CD52, PKD2L1, RHOXF1, NFATC4, L3MBTL2, PCED1A, KRTAP10-8, GDF7, SPATS2, ZDHHC21, PLA2G3, NREP, ZNF853, LRIT1, TPGS2, HAPLN3, FGL2, SHF, SEMA6A, ARK2C, SFXN2, SAP30L, HARBI1, FMO4,
MAMDC4, CPN1, NCBP3, C3AR1, EXD1, GLT8D2, HSPA12A, PTH, PER1, PRKN, FBXW10B, NAT14, C11orf24, RBM45, NCOA2, TACR3, AZU1, SLX4IP, PCARE, OR51A7, IRF3, MCM8, CBFA2T2, DPYSL3, ARHGEF37,
AAMDC, HSPB2, CXCR2, ARG1, DYDC2, LHFPL4, SLC25A31, NMUR2, CETN1, FARP1, OR8J1, DCAF12L1, JPH2, SMLR1, MYOZ3, ADH6, TAPBPL, CDH7, SLC67A2, PROSER1, KCNE3, SIGLEC12, MKKS, RFPL2, PPM1M,
DCBLD2, CSRP3, SLC17A2, MTMR12, ZNF485, AASDH, PRKAB1, KLHL1, DNALI1, CYP21A2, TCEAL3, RUFY2, R3HCC1, CLK4, FMO5, RBMXL3, GPANK1, TDP1, TMEM95, UPRT, TBX19, JMY, PRDM4, CRISP3, MOB3C,
UTP14C, ELOVL3, USP45, MIXL1, HTR1B, KCTD19, ALDH6A1, VWA2, TMEM252, MAGED1, ACVR1B, TCTN1, TMTC4, ADM5, PKDCC, HECW2, SLC44A5, NOX1, CCDC85B, CX3CL1, CHRD, FAM131A, TMEM47, TEKTIP1, CYBC1,
UGT8, EREG, MEX3C, CAVIN1, SLC5A8, AOX1, OAF, FUCA2, RDH10, CACNA1S, TNIK, SLC5A5, NOXO1, COL16A1, PHF2, CYP26C1, FAM114A1, KIF1A, RMDN1, RUBCN, TPP1, SCRG1, HTR3E, PRAM1, ADAMTSL5,
PCK1, POMT2, TNP2, ADAMTS18, CLEC18A, ZBTB8B, PLEKHG1, VPS13C, BORCS6, CLRN2, CRYGC, PPP2R2B, RAB3IL1, PIAS2, DPPA4, SMPD2, POFUT3, ANKRD1, LRRC3, HES4, TNK2, MKS1, ERP27, IL17RA, LHX9,
APEX1, MAP3K4, MAGEA8, DGKE, ZNF430, FCGR2A, SMAD3, TMEM138, TMEM43, NPBWR1, CHD5, PARK7, PKIB, CPNE4, KAZN, CYP11A1, NRXN3, SCHIP1, KRT85, KRTAP21-3, TRAP1, VMAC, PTPRE, ABCB1, SLA,
FATE1, CDC42BPB, BAMBI, SLC12A5, PRKD1, B9D2, UBXN7, HMCES, SNCG, FCSK, TYW3, GJB6, DEDD2, COL4A5, PGBD1, UBA7, MEOX1, ATG14, NNT, MFN1, TMEM250, ACOT12, FNDC1, THSD4, CPEB1,
LHX5, HCAR1, LCTL, ZKSCAN3, FES, DVL2, GDF3, TRARG1, PCGF6, DLL3, SYP, HROB, KLHL40, FERMT3, SRRM4, MYZAP, SEMA5A, AMMECR1, MSANTD2, STAU2, DST, CST2, HMGB2, NEGR1, IQCC,
YWHAQ, RANBP17, NLRP10, HTN3, PRR30, FYB1, ZNF140, MORC1, MS4A3, DOP1A, HECA, GPR108, JPH1, OR51S1, PUM3, DACT1, EHD1, CCR3, PCYOX1, IGDCC4, TMEM217, OR4D5, SDC3, ERCC1, C17orf67,
RPS6KL1, ZNF641, CTSA, ABCB4, OR12D3, TPRX1, SYT7, SCARB1, HPD, PTGER1, PEG10, CCDC191, CCDC61, SP140L, ZBTB4, RGS19, FAM199X, SPANXN5, OR6N1, FANCL, RPGRIP1L, GNGT2, SCN8A, CD38, VAMP5,
SAMD14, GPSM1, SUSD2, PITX1, DIPK2B, GPRIN2, DYNLRB2, TAF11, EPHX1, OR2H1, BCL2L2, PRR15, USHBP1, BDKRB2, UACA, SACK1E, DHRS1, PPEF1, CRIP3, CIMIP7, FGF1, UBE2D4, IDH3B, PACSIN3, SNX29,
TP53INP2, DAP, LGI3, SEC14L5, RMC1, HSPB9, LEPROT, ATCAY, BMERB1, IGSF5, MAGEA4, CLN6, TFAP2D, WFDC8, PPARD, PTGDS, LNPK, PLCH1, ELOA2, INPP5E, FTSJ1, SIPA1L3, CACUL1, ENTREP1, PCDH8,
BICC1, APOL1, NAPRT, CCL3, PHF23, PRSS33, C1orf122, TMEM171, TSPAN32, SEC14L4, LRIG1, BAIAP2L1, LRRC32, SLC22A12, TMEM74, CREBL2, ALOX15B, SCGB1D4, AMIGO2, MLNR, HPS5, KCNK16, LRRC40, KCNJ2, SH3RF2,
AQP9, DHX34, KLRB1, IL1R2, CAMTA2, ZNF572, MESP2, IFI16, TGFBR3L, PLOD3, GALNTL5, GP9, FBXO16, DENND5A, GHSR, HTR7, PAM, WNT10A, UPB1, C1orf159, CIMAP1C, GNAI2, SNX1, C5orf15, DYM,
RAB31, KDM3A, POLH, MOB3B, MYCN, MYO1B, EDN2, ID4, NEMF, RHOXF2, SLC30A3, IDH1, DEFB116, COMMD5, TRPC7, DYNLT1, OR51E2, DSTN, MICAL3, HBD, HACL1, VSTM4, YAF2, ENOX1, C1QB,
TPCN2, NCDN, PTPDC1, ABHD16A, ALCAM, OR5B3, MYBPHL, VXN, OTULIN, ABHD14B, SPINK6, STAT4, CBX5, PLPP4, ADGRF4, ANKRD45, CFAP91, SERINC2, SCEL, PIH1D1, VASH2, CIMIP5, FERD3L, EOMES, CLYBL,
GALNT6, INAVA, GFRA1, COL9A3, STX19, UPK1A, SOST, TMEM273, TMEM190, DTX1, ANKZF1, MPHOSPH8, TMT1A, GABRB2, NPY2R, CCL2, TM9SF1, TSHZ2, ZFR, PLEKHB1, PCDHA6, GNAI3, TNXB, MSL3, ARX,
SNX9, OR4D1, SMURF1, OR52D1, PROM2, RAI14, C20orf202, PPM1G, FAM186B, FBXL19, HEBP2, CDH18, PXDNL, C1QTNF9, CUL7, ARL5C, GPR162, CASK, MUSK, TMCC2, DBH, SLC4A8, SEMA7A, SHISA2, PIP,
RNF222, F9, TMEM150C, EPCAM, KIF5A, CCL16, CASS4, SBK2, DSE, CPA5, ZFP91, TRAPPC9, SLC43A2, AANAT, LURAP1, SLC2A4, KLC3, OR51B6, KLHL12, ACSM4, FAH, RGN, IFIT3, ZNRF3, HP1BP3,
CAMSAP1, DPP3, TXNRD2, NOTO, ZCCHC4, NR2C2, LRRTM2, ZDHHC11, SBSPON, MBD3, VAMP2, PLEKHO2, SPATA32, CMTM5, SPATA31A1, SELENOI, UGT2B17, RARA, MICALL1, ALDH8A1, TRMT11, RNF43, MPZL2, PIWIL3, NABP2,
ACSF2, SLITRK5, ANKFY1, GALNT17, PLPP5, CALCRL, LAIR1, GATAD1, PRKX, PLEK, MAP7, KCNJ3, VSX2, PDYN, DIO3, NCSTN, PRIMA1, CCN6, PTPRCAP, CIDEC, ATRNL1, SYDE1, TMC2, NEIL1, ZNF699,
SLC39A14, LDLRAD1, DSG2, NBL1, SERPINE2, OR1D5, ALDOC, TBC1D10B, COTL1, GABRP, OXT, MC2R, ATG7, STMN1, GPS2, CA13, ANKRD33B, GHRHR, TNFRSF21, SNX33, H4C16, METTL4, KMT2B, TM4SF4, PRKCG,
FGD6, GGA1, UNC119B, ENDOG, KLRC1, PLEKHJ1, THTPA, CNGA2, G6PC1, CYP1A1, SMAD7, HTR6, LIME1, GRN, CTLA4, TGFBRAP1, CFB, LRRC75B, TEX9, CHST11, ACBD3, GPR156, LIG1, SPRED2, EMC8,
VIPAS39, DBN1, CCDC9, SHOX2, STK17A, RIOX2, SMIM14, ENTPD7, CXCL13, ADCK2, RAB43, RHEBL1, SPINT2, C17orf75, KCNC4, KNG1, BCL7B, SNTA1, WDFY3, ARR3, LRRC66, PPP1R37, PRSS21, GGTLC1, PPM1B,
UBE4B, FBXO10, HEATR4, RTL5, FXYD2, ZFAND6, CLK3, PLCXD3, CPO, CD74, PINK1, IMPACT, CARD9, C12orf56, MUC22, EBP, GFY, ASIC3, NODAL, TMEM35B, TACC2, AFF1, SAFB, SMIM3, SFTA2,
TMEM63B, VCAN, CASTOR1

Gene list: SUSA
Teratoma cell line (Cancer Dependency Map)
Link: https://depmap.org/portal/cell_line/ACH-001668
